Organism: Homo sapiens
Source: Harmonizome dataset HMDB Metabolites of Enzymes
Set type: metabolite
Association: protein-metabolite associations by manual literature curation
Measurement: association by literature curation

Genes (34):
APOA1, APOA4, APOA5, APOB, APOC3, APOE, CD36, CEL, CES1, CETP, CPT1A, CPT1B, CPT2, DGAT1, DGAT2, LIPA, LIPC, LIPE, LIPF, LIPG, LPL, MGLL, MOGAT1, MOGAT2, MOGAT3,
MTTP, P4HB, PLB1, PNLIP, PNLIPRP1, PNLIPRP2, PNPLA3, PNPLA4, SLC27A1

Set: TG(20:1(11Z)/20:2n6/20:3(5Z,8Z,11Z))
Link: http://www.hmdb.ca/metabolites/HMDB50624
